Cell type: Cancer stem cell, Stomach, Gastric Adenocarcinoma
Species: Homo sapiens
Database: CellMarker 2.0
Papers: Nestin as a marker of cancer stem cells. Cancer science 2015 (PMID 25940879)
Tissue: Stomach
Condition: Gastric Adenocarcinoma

Marker genes (2):
- CD44 (CD44 molecule (IN blood group)): review (PMID 25940879)
- Nestin: review (PMID 25940879)
